# Degenerative Diseases, Spinal Cord

Organism: Homo sapiens
Source: DisGeNET, all sources
Class: Disease or Syndrome

Score 0.3 or more (39):
APOD, APP, CRYAB, EPO, FTH1, GDNF, GPX3, GSR, GSTM1, GSTM2, GSTM4, GSTM5, HCRT, HMOX1, IL6, IDO1, MAPT, MGST1, NGF, NGFR, SERPINA1, PKD2, SEPTIN5, PSEN1, ATXN1,
SELENOP, SNCA, SOD2, SPTAN1, TBCD, VIM, PDE8B, KYNU, INA, GSTO1, SIRT1, TTC19, AGPAT3, PANK2

Score 0.1 to 0.3 (1):
FTL

UMLS: C0751733
